Phenotype: mitochondrial metabolism variant
Species: Caenorhabditis elegans
Database: WormBase phenotype annotations
Description: Variations in the chemical reactions and pathways of the mitochondria compared to control.
Identifier: WBPhenotype:0001282
Parent terms: is a organelle metabolism variant
Child terms with annotated genes: coenzyme Q depleted (11); mitochondrial membrane potential reduced (34); mitochondrial DNA copy number variant (17); mitochondrial respiratory chain variant (7); mitochondrial membrane potential increased (4)

Genes whose perturbation gives this phenotype (39):
- acy-3 (adenylate cyclase): (RNAi) WBPaper00048623
- age-1 (Phosphatidylinositol 3-kinase age-1): (allele) WBPaper00031533
- argn-1 (Arginase): (allele) WBPaper00059575
- C30F12.2 (ATPase N2B): (allele) WBPaper00055419
- clk-1 (NADPH-dependent 3-demethoxyubiquinone 3-hydroxylase, mitochondrial): (allele) WBPaper00039867; (RNAi) WBPaper00005863
- coq-1 (All trans-polyprenyl-diphosphate synthase PDSS1): (RNAi) WBPaper00005863
- coq-2 (4-hydroxybenzoate polyprenyltransferase, mitochondrial): (RNAi) WBPaper00005863
- coq-3 (Ubiquinone biosynthesis O-methyltransferase, mitochondrial): (RNAi) WBPaper00005863
- coq-4 (Ubiquinone biosynthesis protein coq-4, mitochondrial): (RNAi) WBPaper00005863
- coq-5 (2-methoxy-6-polyprenyl-1,4-benzoquinol methylase, mitochondrial): (RNAi) WBPaper00005863
- coq-6 (Ubiquinone biosynthesis monooxygenase COQ6, mitochondrial): (RNAi) WBPaper00005863
- coq-8 (Atypical kinase coq-8, mitochondrial): (RNAi) WBPaper00005863
- cox-4 (Cytochrome c oxidase subunit 4): (RNAi) WBPaper00032427
- cox-5A (Cytochrome c oxidase subunit 5A, mitochondrial): (RNAi) WBPaper00032427
- daf-16 (Forkhead box protein O): (allele) WBPaper00031533
- daf-2 (Insulin-like receptor subunit beta;Protein kinase domain-containing protein;receptor protein-tyrosine kinase): (allele) WBPaper00045812
- drp-1 (Dynamin-1-like protein drp-1): (allele) WBPaper00047030
- fbxl-3 (Putative RNA-binding protein EEED8.10): (allele) WBPaper00047030
- fzo-1 (Transmembrane GTPase fzo-1): (allele) WBPaper00035144
- immt-1 (MICOS complex subunit MIC60-1): (allele) WBPaper00038057
- isp-1 (Cytochrome b-c1 complex subunit Rieske, mitochondrial): (allele) WBPaper00047030
- K02F3.2 (putative calcium-binding mitochondrial carrier K02F3.2): (allele) WBPaper00038057
- linc-63 (ncRNA): (RNAi) WBPaper00005863
- mecr-1 (Enoyl-): (RNAi) WBPaper00035484
- mev-1 (Succinate dehydrogenase cytochrome b560 subunit, mitochondrial): (allele) WBPaper00031533
- moma-1 (MICOS complex subunit MIC27): (allele) WBPaper00038057
- nnt-1 (NAD(P) transhydrogenase, mitochondrial): (allele) WBPaper00025185
- pink-1 (Serine/threonine-protein kinase pink-1, mitochondrial): (allele) WBPaper00047030
- pmk-1 (Mitogen-activated protein kinase pmk-1): (RNAi) WBPaper00035592
- R13H8.3 (ncRNA): (allele) WBPaper00031533
- R13H8.4 (ncRNA): (allele) WBPaper00031533
- R13H8.5 (ncRNA): (allele) WBPaper00031533
- R13H8.6: (allele) WBPaper00031533
- rict-1 (RICTOR_N domain-containing protein;Rapamycin-insensitive companion of mTOR domain-containing protein): (allele) WBPaper00045812
- sek-1 (Dual specificity mitogen-activated protein kinase kinase sek-1): (RNAi) WBPaper00035592
- sgk-1 (Serine/threonine-protein kinase sgk-1): (allele) WBPaper00045812
- tag-307 (ApaG domain-containing protein): (RNAi) WBPaper00005863
- tin-10 (Mitochondrial import inner membrane translocase subunit Tim10): (RNAi) WBPaper00024877
- tin-9.1 (Mitochondrial import inner membrane translocase subunit Tim9): (RNAi) WBPaper00024877

Further genes annotated to more specific terms (46):
aass-1 atl-1 atp-3 D1054.8 drr-1 F35D2.3 F40F8.11 fahd-1 fndc-1 gas-1 glp-1 hmg-5 idh-1 ife-2 iff-1 let-2 madd-2 maoc-1 nuo-6 pat-6 pfn-2 pgs-1 phb-1 phb-2 polg-1
rha-2 ril-1 rnr-1 rnr-2 rol-6 rsr-2 sdha-1 sdhb-1 sin-3 sinh-1 srlf-4 T05G5.17 T14B4.19 tomm-40 ucp-4 ulp-4 unc-105 unc-112 unc-52 utp-20 wrn-1
